Transcription factor: ZNF844 (zinc finger protein 844)
Species: Homo sapiens
Database: ChEA3 tissue library, osteoblast
Content: genes co-expressed with the factor in samples of this tissue

Co-expressed genes (300):
AGO3, ZNF264, MPV17L, TBC1D32, ZNF562, FBXL20, ZNF426, EFCAB6, SMAD2, ZNF268, ZNF791, B4GALNT2, ZNF546, CFAP69, SPATA17, ZNF280D, CYP46A1, MDM4, ZNF568, ZNF471, ZNF765, FCRL5, RP11-749H20.3, FYB2, ZNF429,
ZNF571, SCAI, SERPINA10, SFT2D2, ERVW-1, FBXO15, TRAPPC3L, ZBP1, ZNF780A, BAZ2B, ARHGAP15, PATE4, GTF2IP7, ADAM32, HTRA4, RP11-124L9.2, EYS, ZNF611, USP8, ADH4, LCLAT1, ZNF37A, LRIG2, CAPS2, CCDC169,
DIPK2B, ZNF8, ASPA, EFCAB12, TMC2, PHF3, ANKRD36BP2, SBF2, NXNL2, TOR1AIP2, OTUD7B, DDHD1, ABO, SPATA6L, LECT2, MBD5, ANKRD20A19P, EPC1, ZNF814, PHC3, DNM1P51, PIAS2, PURA, ARIH1, ICA1L,
IGFL4, FAM47E, TEX9, RBMS3, DELEC1, ZDHHC15, ZNF717, CLN5, EFCAB3, NOTCH2NLA, ZNF808, ADGB, RP11-9J18.1, CTD-2554C21.2, CD6, RP11-455G16.1, ZNF430, FMO5, CTCFL, RORC, ZNF557, SLC1A6, RP11-386I23.1, POU5F2, ZBTB3,
C4BPB, CSPG4P12, USF3, CIAO2AP1, FGF13, SLC22A25, RGSL1, ZNF652, KANSL1L, SLC60A2, INSL6, RP11-646I6.3, NDUFB9P1, AGO1, CTD-2311M21.2, TIGD1, GOLGA2P5, INMT, HMGB1P23, GDAP2, SLC24A2, ACSM2A, ABRAXAS1, LHFPL5, KCNV1,
RP11-98J23.1, RP11-467I20.4, DENND2C, RP11-226E21.4, NFX1, IRAK1BP1, C10orf53, DNAI4, RABGAP1L, TAC4, APOL4, CCL16, ASB4, HYDIN, ODF2L, ZNF527, NRSN1, AC008072.1, INPP5B, AP3B2, ZNF385C, RC3H1, MAGI2, ESCO1, RP11-384L8.2,
ZBTB20, DNAH7, FBXO25, SULT1C5P, TTC34, CA1, PTPRC, MARCKSL1P2, ERVFRD-1, RP11-1023L17.2, ZNF431, ACSM3, PATJ, SHPRH, ZNF493, MEGF11, CHP2, TMPRSS4, TDRD3, ZNF347, ZNF766, CA5B, CCDC144BP, ZNF19, RPS4XP5,
VNN3P, ZNF490, MPPED2, ZNF382, OFD1P17, TNRC6B, SLC28A2, NPAP1, TMEM236, ZNF333, RIMKLBP2, CYP20A1, TCP11L2, FAM227A, ZFP82, ALDH6A1, CACUL1, OR11A1, KCTD18, LIN7C, ZNF442, ZNF670-ZNF695, ZNF233, RP11-320P11.1, MS4A6A,
IQCF3, DIP2C-AS1, ACSM2B, RP11-453N18.1, FER1L5, AKR1B15, ZFP14, ANKUB1, PCCA, ACADSB, SLC25A51, TTC16, RP11-32P22.1, PRDM5, INTS6, RP11-484L7.2, RSPH3, ZNF708, MYORG, IGSF6, CREBRF, TRPS1, RB1CC1, CCDC171, ATG14,
ANKRD44, NCMAP, DYNAP, PTEN, PDE6A, PPEF2, HIPK3, TCEANC, H2BC15, RP11-974F13.5, HCAR1, ZNF675, ZBTB37, TPH2, CNGB1, KIAA0825, ANGEL2, YBX1P7, ELOA3P, AP002962.1, TULP4, TBL1XR1, TEX35, EML6, STXBP4,
F2RL3, RP11-484L7.1, GTF2IRD2, ITK, ZNF91, MRPS21P7, ZNF121, ZNF483, ZSCAN30, RP11-1J11.1, ZNF585B, ZNF451, CHRM5, BICC1, ZSWIM1, PLLP, CEP162, UBE2Q2P2, ZBTB25, GAN, ERBIN, HMGN1P12, DUTP7, ZNF563, GALR1,
PLEKHA5, ANKRD36B, RP11-475E11.2, RP11-252A24.2, PCDHGB8P, HTN1, FBXL4, ZNF638, CCDC30, APOL6, KTN1, RP11-1023L17.1, BRWD1, TOGARAM1, CLLU1, BTBD9, KLHL24, ZNF660, MCCD1, CCDC122, LILRB4, DNAJC19P6, SLC25A39P1, FOXP1, AC084290.2
